ST8SIA4
Homo sapiens, Enrichr library BioPlex 2017

Set type: proteins that physically interact with the named protein or belong to its complex
Resource: http://bioplex.hms.harvard.edu/

Genes (65):
- HLA-C (major histocompatibility complex, class I, C)
- B4GALNT1 (beta-1,4-N-acetyl-galactosaminyltransferase 1)
- SEMA4D (semaphorin 4D)
- ADGRV1 (adhesion G protein-coupled receptor V1)
- PTGFRN (prostaglandin F2 receptor inhibitor)
- PLXNA2 (plexin A2)
- TUBA4A (tubulin alpha 4a)
- BPNT2 (3'(2'), 5'-bisphosphate nucleotidase 2)
- MR1 (major histocompatibility complex, class I-related)
- PLXNA1 (plexin A1)
- ADAMTS2 (ADAM metallopeptidase with thrombospondin type 1 motif 2)
- ACTA2 (actin alpha 2, smooth muscle)
- CELSR2 (cadherin EGF LAG seven-pass G-type receptor 2)
- TMBIM6 (transmembrane BAX inhibitor motif containing 6)
- NRP2 (neuropilin 2)
- KIAA0319L (KIAA0319 like)
- TUFM (Tu translation elongation factor, mitochondrial)
- RNASEL (ribonuclease L)
- ITGB5 (integrin subunit beta 5)
- BACE2 (beta-secretase 2)
- STK39 (serine/threonine kinase 39)
- TMEM132A (transmembrane protein 132A)
- LRP5 (LDL receptor related protein 5)
- NDST2 (N-deacetylase and N-sulfotransferase 2)
- TCTN2 (tectonic family member 2)
- ADAM17 (ADAM metallopeptidase domain 17)
- RUFY1 (RUN and FYVE domain containing 1)
- LRP6 (LDL receptor related protein 6)
- CLSTN3 (calsyntenin 3)
- TUBB3 (tubulin beta 3 class III)
- SCGB2A2 (secretoglobin family 2A member 2)
- PTCH1 (patched 1)
- DNASE1L1 (deoxyribonuclease 1 like 1)
- ITGA7 (integrin subunit alpha 7)
- ZNG1A (Zn regulated GTPase metalloprotein activator 1A)
- ITGA8 (integrin subunit alpha 8)
- PON2 (paraoxonase 2)
- FAT1 (FAT atypical cadherin 1)
- FREM2 (FRAS1 related extracellular matrix 2)
- BCAM (basal cell adhesion molecule (Lutheran blood group))
- AMIGO1 (adhesion molecule with Ig like domain 1)
- TMEM67 (transmembrane protein 67)
- FRAS1 (Fraser extracellular matrix complex subunit 1)
- PLXNB2 (plexin B2)
- CNTNAP3 (contactin associated protein family member 3)
- NRP1 (neuropilin 1)
- CACHD1 (cache domain containing 1)
- EPHB4 (EPH receptor B4)
- PRKD2 (protein kinase D2)
- GALNT18 (polypeptide N-acetylgalactosaminyltransferase 18)
- OAF (out at first homolog)
- ITPRIP (inositol 1,4,5-trisphosphate receptor interacting protein)
- DIPK1A (divergent protein kinase domain 1A)
- LNPEP (leucyl and cystinyl aminopeptidase)
- NLGN2 (neuroligin 2)
- HYAL2 (hyaluronidase 2)
- SUSD1 (sushi domain containing 1)
- ITGAV (integrin subunit alpha V)
- EGFR (epidermal growth factor receptor)
- CD109 (CD109 molecule)
- LRP11 (LDL receptor related protein 11)
- MRC2 (mannose receptor C-type 2)
- LARGE2 (LARGE xylosyl- and glucuronyltransferase 2)
- ITGA4 (integrin subunit alpha 4)
- TGFBR3 (transforming growth factor beta receptor 3)
